MTHFD1 (Homo sapiens): relations recorded in MSigDB transcription factor motif sets

MTHFD1 has its expression controlled by MAX; MYC; MYCN.